Organism: Candida albicans SC5314
Source: Candida Genome Database phenotype annotations (part 2 of 3)

Genes whose perturbation gives this phenotype, continued:
- CAALFM_C208540CA: null, homozygous diploid, classical genetics, significant defect in GI tract colonization PMID:23526879
- CRG1: null, haploid, classical genetics PMID:24083538
- PHO84: null, homozygous diploid, classical genetics PMID:30059535
- TUP1 (chromatin-silencing transcriptional regulator): null, homozygous diploid, classical genetics PMID:11532938; null, homozygous diploid, classical genetics, decreased cecal colonization and extraintestinal dissemination PMID:12576958; null, homozygous diploid, classical genetics, reduced endocytosis by human umbilical cord vein endothelial cells PMID:10816502
- CAALFM_C110120CA: repressible, heterozygous diploid, competitive growth PMID:21135205
- MTLA1: null, homozygous diploid, classical genetics, variability observed between different strain backgrounds PMID:17555440
- KER1: null, homozygous diploid, classical genetics PMID:15289560
- GPI7: null, homozygous diploid, classical genetics PMID:11994163; null, homozygous diploid, classical genetics PMID:18403244
- TTR1: null, homozygous diploid, classical genetics PMID:18273798
- NUO1: null, homozygous diploid, classical genetics PMID:25801605
- MBF1 (Mbf1p): null, homozygous diploid, classical genetics PMID:37744106; null, homozygous diploid, classical genetics PMID:25999923
- RHR2: null, homozygous diploid, classical genetics PMID:26213976
- AEP1: null, homozygous diploid, classical genetics PMID:31239372
- YCK2: null, homozygous diploid, classical genetics, oral epithelial cells, decreased capacity to damage cells PMID:19700637
- FGR3 (Fgr3p): null, homozygous diploid, classical genetics PMID:26112173
- MET32: null, homozygous diploid, classical genetics PMID:42003610
- MNT1: null, homozygous diploid, classical genetics, decreased tissue colonization PMID:9636208; null, homozygous diploid, classical genetics PMID:9636208; null, heterozygous diploid, classical genetics PMID:9636208; 1 more
- HYR1: null, homozygous diploid, classical genetics PMID:37611070
- SET1: null, homozygous diploid, classical genetics, exhibits decreased organ colonization PMID:16629671
- MAD2: null, homozygous diploid, classical genetics PMID:40172223; null, homozygous diploid, classical genetics, exhibits decreased kidney colonization PMID:12100546
- GAR1: null, homozygous diploid, classical genetics PMID:41105619
- KRE5 (Kre5p): null, homozygous diploid, classical genetics PMID:31719181
- GPC1: null, homozygous diploid, classical genetics, mutants have reduced capacity to damage oral epithelial cells PMID:22438810
- NUM11: null, homozygous diploid, classical genetics, 70% survival PMID:40531863; null, homozygous diploid, classical genetics, ~50% survival PMID:40531863
- CAALFM_C107040CA (uncharacterized protein): null, homozygous diploid, classical genetics, mutants have reduced capacity to damage oral epithelial cells PMID:22438810
- CAALFM_CR10800CA: null, homozygous diploid, classical genetics, mutants have reduced capacity to damage oral epithelial cells PMID:22438810
- SHE3: null, homozygous diploid, classical genetics, oral epithelial cells, decreased capacity to damage oral epithelial cells PMID:19779551
- ARF2: repressible, heterozygous diploid, classical genetics PMID:28192532
- FGR41 (Fgr41p): null, homozygous diploid, classical genetics, 100% survival PMID:41891702; null, homozygous diploid, classical genetics PMID:36121853
- RCK2: null, homozygous diploid, classical genetics PMID:20402792
- WSS1: null, homozygous diploid, classical genetics, slower to succumb but all died by day 19 PMID:37080389
- VPH2 (Vph2p): null, homozygous diploid, classical genetics PMID:29522815
- VMA10: null, homozygous diploid, classical genetics PMID:31542189
- ERG3: null, homozygous diploid, classical genetics, exhibits decreased kidney colonization and decreased filamentation in kidney PMID:16436713; null, homozygous diploid, classical genetics, exhibits normal kidney colonization PMID:16127034
- RAP1: null, homozygous diploid, classical genetics, 90% of mice survived, with lower kidney fungal burden PMID:40265929; null, homozygous diploid, classical genetics PMID:36416583
- MNN14: null, homozygous diploid, classical genetics PMID:23886038
- GFA1: repressible, heterozygous diploid, classical genetics, after 24 h of repression by 25 ug/ml doxycycline, A431 human epithelial cells, damage measured as release of LDH from lysed cells PMID:41717330; repressible, heterozygous diploid, classical genetics, after 24 h of repression by 25 ug/ml doxycycline, improved survival and delayed larval death PMID:41717330
- SAP6: null, homozygous diploid, classical genetics PMID:17652724
- STE11: activation, heterozygous diploid, classical genetics PMID:31530671; activation, heterozygous diploid, classical genetics PMID:34432857
- SSU81: null, homozygous diploid, classical genetics PMID:39397919
- PGA16: null, homozygous diploid, classical genetics PMID:24610660
- CLA4: null, homozygous diploid, classical genetics PMID:12381467; null, homozygous diploid, classical genetics, exhibits decreased kidney colonization PMID:9259554
- RIM20: null, homozygous diploid, classical genetics, BALB/C mice PMID:20375342
- MGM101 (Mgm101p): repressible, heterozygous diploid, competitive growth PMID:21135205
- SAC6: overexpression, homozygous diploid, classical genetics PMID:27275845; null, homozygous diploid, classical genetics PMID:27275845
- MCU1: null, homozygous diploid, classical genetics PMID:25626172
- IFF4: null, homozygous diploid, classical genetics PMID:19347602; overexpression, heterozygous diploid, classical genetics PMID:18178776
- RTT109: null, homozygous diploid, classical genetics PMID:20080646; null, homozygous diploid, classical genetics, reduced fungal burden in the heart and kidneys compared to control strains; a weaker inflammatory re PMID:20601951
- CTR1: null, homozygous diploid, classical genetics PMID:27362522
- ENO1: null, homozygous diploid, classical genetics PMID:23812815
- INP51: null, homozygous diploid, classical genetics PMID:18957583
- HSP90 (Hsp90 family chaperone): repressible, heterozygous diploid, classical genetics PMID:19327993; repressible, heterozygous diploid, classical genetics, exhibits decreased kidney colonization PMID:19649312; repressible, heterozygous diploid, classical genetics, decreased fungal burden (tetO-HSP90/hsp90del strain, nonrepressing conditions) PMID:19196973
- GEM1: null, homozygous diploid, classical genetics PMID:29326680
- NMD5: null, homozygous diploid, classical genetics PMID:40172223
- MGM1: null, homozygous diploid, classical genetics PMID:30240789
- PPG1: null, homozygous diploid, classical genetics PMID:25326520
- CHK1: null, homozygous diploid, classical genetics PMID:10572127; null, homozygous diploid, classical genetics PMID:33635358; null, heterozygous diploid, classical genetics PMID:10417206
- PKC1: null, homozygous diploid, classical genetics PMID:20865172
- PUT3: null, homozygous diploid, classical genetics, assessed as % survival PMID:37917600
- ADE5,7: null, homozygous diploid, classical genetics PMID:17600079
- PTC5: null, homozygous diploid, classical genetics PMID:18708562
- AOX2: null, homozygous diploid, classical genetics PMID:37500616
- HMS1: null, homozygous diploid, classical genetics PMID:23526879; null, homozygous diploid, classical genetics PMID:22365851; null, homozygous diploid, classical genetics, significant defect in GI tract colonization PMID:23526879
- ACE2: null, homozygous diploid, classical genetics PMID:15255906
- MTLALPHA2: null, homozygous diploid, classical genetics, variability observed between different strain backgrounds PMID:17555440
- SOD5 (Sod5p): null, heterozygous diploid, classical genetics, virulence is intermediate between that of the homozygous null mutant and wild type PMID:14617819; null, homozygous diploid, classical genetics, exhibits decreased kidney colonization PMID:14617819; null, homozygous diploid, classical genetics PMID:14617819; 2 more
- SNU66: repressible, heterozygous diploid, competitive growth PMID:21135205
- CNH1: null, homozygous diploid, classical genetics, wild-type kidney colonization PMID:10832630
- SIW14: null, homozygous diploid, classical genetics PMID:18708562
- SLA1: null, homozygous diploid, classical genetics PMID:39464835
- COE1: null, homozygous diploid, classical genetics PMID:31239372
- CAALFM_C110110WA: null, homozygous diploid, classical genetics PMID:31719181
- SMF11: null, homozygous diploid, classical genetics, longer median survival time than WT PMID:39529282
- OBPALPHA: null, heterozygous diploid, classical genetics PMID:22253594
- HBR3: repressible, heterozygous diploid, competitive growth PMID:21135205
- UAP1: repressible, heterozygous diploid, classical genetics, after 24 h of repression by 25 ug/ml doxycycline, improved survival and delayed larval death PMID:41717330
- FBP1: null, homozygous diploid, classical genetics, slight decrease PMID:17158734
- DEF1: null, homozygous diploid, classical genetics, reconstituted human epithelium, decreased capacity to cause tissue damage PMID:17645752
- GAL10: null, homozygous diploid, classical genetics PMID:27614020
- EFR3: null, homozygous diploid, classical genetics PMID:35164565
- PTP3: null, homozygous diploid, classical genetics PMID:18708562
- DPP3: null, homozygous diploid, classical genetics PMID:17283095
- IRS4: null, homozygous diploid, classical genetics PMID:16151204
- DRS2: null, homozygous diploid, classical genetics, 100% survival upon dose fully lethal to wild type PMID:36516161
- ATO1: null, homozygous diploid, classical genetics, reduced fungal burden at 7 days post infection in antibiotic-treated mice PMID:40899833
- SSY1: null, homozygous diploid, classical genetics, exhibits defective peptidoglycan fragment-induced invasive growth when introduced orally to mice PMID:40695824
- CAALFM_C703880CA: null, homozygous diploid, classical genetics, reconstituted human epithelium, decreased capacity to cause tissue damage PMID:17645752
- ARP1: null, homozygous diploid, classical genetics PMID:33363697
- CTR9: null, homozygous diploid, classical genetics, mouse macrophage cell line Raw264.7 PMID:39316797; null, homozygous diploid, classical genetics PMID:39316797
- MNN22: null, homozygous diploid, classical genetics, mutant allow increased survival time of larvae PMID:23633946
- CAALFM_CR10610CA: repressible, heterozygous diploid, competitive growth PMID:21135205
- MP65 (putative family 17 glucosidase): null, homozygous diploid, classical genetics PMID:17217426
- NUO4: null, homozygous diploid, classical genetics PMID:31239372
- PFY1: null, homozygous diploid, classical genetics, 3% survival compared to none PMID:39992147
- OPI1: null, homozygous diploid, classical genetics PMID:25602740
- MCD4: repressible, heterozygous diploid, classical genetics, repressing conditions (doxycycline) PMID:31073667
- NUE2: null, homozygous diploid, classical genetics PMID:31239372
- RTG3: null, homozygous diploid, classical genetics PMID:23526879; null, homozygous diploid, classical genetics, significant defect in GI tract colonization PMID:23526879; null, homozygous diploid, classical genetics PMID:37769015
- FKH2: null, homozygous diploid, classical genetics, human vascular endothelial cells and oral epithelial cells PMID:12455696
- CAALFM_CR06920WA: null, homozygous diploid, classical genetics, increased survival and reduced kidney fungal burden PMID:41263677
- RPB8: repressible, heterozygous diploid, competitive growth PMID:21135205
- HXK2: null, homozygous diploid, classical genetics PMID:30858840
- SIT1: null, homozygous diploid, classical genetics, human keratinocyte tissue, severely decreased tissue penetration and damage PMID:12183576
- PMM1: repressible, heterozygous diploid, classical genetics, after 24 h of repression by 25 ug/ml doxycycline, improved survival and delayed larval death PMID:41717330; repressible, heterozygous diploid, classical genetics, after 24 h of repression by 25 ug/ml doxycycline, A431 human epithelial cells, damage measured as release of LDH from lysed cells PMID:41717330
- OBPA: null, heterozygous diploid, classical genetics PMID:22253594
- ALO1: null, homozygous diploid, classical genetics PMID:11349062
- NOT4: null, heterozygous diploid, classical genetics PMID:14702416
- UGP1: repressible, heterozygous diploid, classical genetics, after 24 h of repression by 25 ug/ml doxycycline, A431 human epithelial cells, damage measured as release of LDH from lysed cells PMID:41717330; repressible, heterozygous diploid, classical genetics, after 24 h of repression by 25 ug/ml doxycycline, improved survival and delayed larval death PMID:41717330
- CWH41: null, homozygous diploid, classical genetics PMID:17933909
- MNS1: null, homozygous diploid, classical genetics PMID:17933909
- VPS21: null, homozygous diploid, classical genetics PMID:19364843
- PTC4: null, homozygous diploid, classical genetics PMID:18708562
- PGA13 (Pga13p): null, homozygous diploid, classical genetics PMID:22343036
- LRP1: null, homozygous diploid, classical genetics, higher survival with decreased kidney and fecal CFUs PMID:42157077
- ARO1: repressible, homozygous diploid, classical genetics, repressible conditions (+doxycycline) PMID:29807722
- CDC19 (pyruvate kinase): null, homozygous diploid, classical genetics PMID:16681837
- LSM1: null, homozygous diploid, classical genetics, 40% survival and reduced kidney burden PMID:42075169
- AHR1: null, homozygous diploid, classical genetics PMID:21299649
- OCH1: null, homozygous diploid, classical genetics, exhibits normal fungal burden in tissues PMID:16263704
- NUO3: null, homozygous diploid, classical genetics PMID:31239372
- CDC24: repressible, heterozygous diploid, competitive growth PMID:21135205
- PMP5: null, homozygous diploid, classical genetics, mutants have reduced capacity to damage oral epithelial cells PMID:22438810
- ALS6: null, homozygous diploid, classical genetics PMID:39109867; null, homozygous diploid, classical genetics, mutant does not cause increased fungal load in serum lacking CD48 PMID:41120328
- SUN41: null, homozygous diploid, classical genetics PMID:17873081
- MTS1: null, homozygous diploid, classical genetics, BALB/C mice, slight decrease PMID:20543849
- LYS144: null, homozygous diploid, classical genetics, significant defect in GI tract colonization PMID:23526879
- RVS161: null, homozygous diploid, classical genetics PMID:19596778; null, homozygous diploid, classical genetics PMID:31719181
- VPH1: null, homozygous diploid, classical genetics PMID:23884420
- HWP1: null, homozygous diploid, classical genetics PMID:10066176; null, heterozygous diploid, classical genetics PMID:10722594; null, homozygous diploid, classical genetics PMID:10722594; 3 more
- PMC1: null, homozygous diploid, classical genetics PMID:30728284
- HEM3: null, homozygous diploid, classical genetics PMID:1879944
- NOP14: repressible, heterozygous diploid, competitive growth PMID:21135205
- LIP8: null, homozygous diploid, classical genetics PMID:17646357
- PHO112: null, homozygous diploid, classical genetics PMID:29216308
- ALS2: repressible, heterozygous diploid, classical genetics PMID:15870470
- PPS1: null, homozygous diploid, classical genetics PMID:18708562
- EFG1: null, homozygous diploid, classical genetics PMID:15760450; null, homozygous diploid, classical genetics PMID:36867691; null, homozygous diploid, classical genetics, against both HeLa cells and oral epithelial cells PMID:36836315; 6 more
- INO80: null, homozygous diploid, classical genetics PMID:35713098
- CAALFM_C503480CA: null, homozygous diploid, classical genetics, mutants have reduced capacity to damage oral epithelial cells PMID:22438810
- PMT4: null, homozygous diploid, classical genetics PMID:15659169
- CCZ1: null, homozygous diploid, classical genetics PMID:26471407
- CHS3: null, heterozygous diploid, classical genetics PMID:7479842; null, homozygous diploid, classical genetics PMID:7479842
- UTR2: null, homozygous diploid, classical genetics PMID:17074760; null, homozygous diploid, classical genetics, exhibits decreased kidney and brain colonization PMID:15042589
- ADE8: null, heterozygous diploid, classical genetics, partially attentuated compared to wild-type conrols PMID:20082641; null, homozygous diploid, classical genetics, completely avirulent PMID:20082641
- PTC1: null, homozygous diploid, classical genetics PMID:18708562
- SEN2 (tRNA splicing endonuclease subunit): repressible, heterozygous diploid, competitive growth PMID:21135205
- PES1: repressible, homozygous diploid, classical genetics, only hyphae seen in mouse kidneys PMID:23104566
- ECE1: null, homozygous diploid, classical genetics PMID:34154403; null, homozygous diploid, classical genetics PMID:27027296; null, homozygous diploid, classical genetics, shows substantial colonization defects PMID:38448595
- COE2: null, homozygous diploid, classical genetics PMID:31239372
- ROM2: repressible, heterozygous diploid, competitive growth PMID:21135205
- ZRT2: null, homozygous diploid, classical genetics PMID:29727465
- SWE1: null, homozygous diploid, classical genetics PMID:19778960
- ATP1: null, homozygous diploid, classical genetics PMID:28280492; null, homozygous diploid, classical genetics PMID:36914568; null, homozygous diploid, classical genetics, 100% survival PMID:36914568
- AGM1: repressible, heterozygous diploid, classical genetics, after 24 h of repression by 25 ug/ml doxycycline, improved survival and delayed larval death PMID:41717330
- CSI2: repressible, heterozygous diploid, competitive growth PMID:21135205
- PGA7: null, homozygous diploid, classical genetics PMID:25275454
- PCK1 (phosphoenolpyruvate carboxykinase): null, homozygous diploid, classical genetics PMID:16681837
- MDR1: null, homozygous diploid, classical genetics PMID:7591094; null, heterozygous diploid, classical genetics PMID:7591094
- RAD23: null, homozygous diploid, classical genetics PMID:32075883
- CFL11: null, homozygous diploid, classical genetics PMID:29194441
- GRX3: null, homozygous diploid, classical genetics PMID:32525871
- ERG251: null, homozygous diploid, classical genetics PMID:39078851; null, homozygous diploid, classical genetics, significantly delayed death compared to controls PMID:41387683
- GLN3: null, homozygous diploid, classical genetics PMID:17950010
- UPC2: gain of function, homozygous diploid, classical genetics PMID:24243794
- RHA1: overexpression, homozygous diploid, classical genetics PMID:34849863
- HSP21: null, homozygous diploid, classical genetics PMID:22685587
- RIM8: null, homozygous diploid, classical genetics, increased survival and reduced kidney fungal burden PMID:41263677; null, homozygous diploid, classical genetics, BALB/C mice PMID:20375342; null, homozygous diploid, classical genetics PMID:10992507; 2 more
- MED3: null, homozygous diploid, classical genetics PMID:38048294
- CST20: null, homozygous diploid, classical genetics, exhibits decreased kidney colonization PMID:8917571
- ERB1: repressible, heterozygous diploid, competitive growth PMID:21135205
- UTP5: repressible, heterozygous diploid, competitive growth PMID:21135205
- UTP4: repressible, heterozygous diploid, competitive growth PMID:21135205
- PMR1: null, homozygous diploid, classical genetics PMID:15843378
- UEC1 (Uec1p): null, homozygous diploid, classical genetics, oral epithelial cells, decreased capacity to damage cells PMID:19700637
- PEP12: null, homozygous diploid, classical genetics, 90% survival of mutant-infected mice after 30 days PMID:20023068; null, homozygous diploid, classical genetics, 30-fold increase in the number of surviving macrophages in an in vitro macrophage model PMID:20023068
- CSH3: null, homozygous diploid, classical genetics PMID:14756779; null, heterozygous diploid, classical genetics PMID:14756779
- DBP8: repressible, heterozygous diploid, competitive growth PMID:21135205
- HXK1: null, homozygous diploid, classical genetics PMID:32612591
- PHR2: null, heterozygous diploid, classical genetics, virulence is intermediate between that of the homozygous null mutant and wild type PMID:9632601; null, homozygous diploid, classical genetics PMID:33149208
- SIR2 (Sir2p): null, homozygous diploid, classical genetics PMID:38682948
- LPT1 (lysophospholipid acyltransferase): null, heterozygous diploid, classical genetics PMID:30693413
- HSL1: null, homozygous diploid, classical genetics, exhibits decreased kidney colonization PMID:15659158
- VPS27: null, homozygous diploid, classical genetics, a log less CFU/g tongue compared to mice infected with wild type PMID:20581294
- PDE2: null, homozygous diploid, classical genetics PMID:17614954; null, homozygous diploid, classical genetics PMID:14617167
- NCE102: null, homozygous diploid, classical genetics PMID:24281718
- KEM1: null, homozygous diploid, classical genetics, G. mellonella infection PMID:20223293
- SCH9: null, homozygous diploid, classical genetics PMID:17241762; null, homozygous diploid, classical genetics, hyphae are not observed in kidneys of infected mice PMID:20345900
- FLO8: null, homozygous diploid, classical genetics PMID:37098889; null, homozygous diploid, classical genetics PMID:19666778; null, homozygous diploid, classical genetics, G. mellonella infection PMID:20223293
- ALT1: null, homozygous diploid, classical genetics PMID:40759957
- ALG11: repressible, heterozygous diploid, competitive growth PMID:21135205
- YVH1 (tyrosine protein phosphatase): null, homozygous diploid, classical genetics PMID:18708562; null, homozygous diploid, classical genetics PMID:16000712
- LYS14 (Lys14p): null, homozygous diploid, classical genetics PMID:23526879
- DFG16: null, homozygous diploid, classical genetics PMID:17367383
- YBP1: null, homozygous diploid, classical genetics PMID:23706023
- UTP15: repressible, heterozygous diploid, competitive growth PMID:21135205
- CDA2: null, homozygous diploid, classical genetics, survival is higher and not affected by addition of tannic acid PMID:41091825
- ALR1: repressible, heterozygous diploid, competitive growth PMID:21135205

Phenotype: virulence: decreased
The ability to cause disease in another organism.
Child terms with annotated genes: virulence: decreased (mannan) (1); virulence: decreased (fluconazole) (1); virulence: decreased (protamine A) (2)
